# Inhibitory neuron, Embryo

Organism: Mus musculus
Source: CellMarker 2.0
Tissue: Embryo
Condition: normal

Marker genes (2):
- Slc6a5 (solute carrier family 6 (neurotransmitter transporter, glycine), member 5): experiment (PMID 30787437)
- Pax2 (paired box 2): experiment (PMID 30787437)

Cell Ontology: CL:0008029
Papers: The single-cell transcriptional landscape of mammalian organogenesis. Nature 2019 (PMID 30787437)
